Set: Isolated focal cortical dysplasia type IIb ORPHA:269008
Species: Homo sapiens
Database: Enrichr library Orphanet Augmented 2021
Set type: genes associated with a disease
Resource: http://www.orphadata.org/

Genes (103):
HUWE1, NPHP4, INTS1, CELSR2, GTF3C1, TMEM94, HCFC1, CUL7, LDB1, SPTAN1, TUBGCP6, DCTN1, CHD8, PRPF8, ZMYM3, SUPT6H, ZNF512B, DDX17, GBF1, UBR4, RPTOR, CASTOR2, KMT2D, TRRAP, PRRC2B,
CUL9, ABL1, IFT140, ACIN1, STK36, CICP14, KMT2B, HECTD4, ZNF142, ARHGAP35, GIGYF1, INTS3, ZSWIM8, NPIPA1, DYNC1H1, TAOK2, SRRM2, ZNF609, LLGL1, MPRIP, SEC16A, MCM3AP, AC138969, PKD1P1, QRICH2,
RAI1, SRCAP, ABCA2, CIC, NISCH, ANKRD52, HERC2P2, SMARCC2, PKD1P6, CAMSAP1, PRR12, MAST2, BCL9, CABIN1, MED12, SUGP2, EP400, MEGF8, CPSF1, NEURL4, TSC2, SMG6, GCN1, HTT, ZBTB40,
PKD1, NUMA1, KDM5C, PRRC2A, KLC1, SGSM2, ANO8, PI4KA, CRAMP1, PLCG1, LENG8, TSC1, ZC3H7B, SCRIB, SMARCA4, SYNGAP1, MAPK8IP3, MTOR, WDR27, SIN3B, CSPG4P10, HERC2, KDM3B, FASN, SH2B1,
SBF1, MTA1, ARHGAP33
